# transplant

Organism: Homo sapiens
Source: Harmonizome dataset GeneRIF Biological Term Annotations
Set type: biological term
Association: gene-biological term associations from literature-supported statements describing functions of genes
Measurement: association by literature curation

Genes (232):
ABCB1, ABCC2, ABCC4, ACE, ACE2, ACTA2, ACY1, ADAMTS13, ADIPOQ, ADM, ADRB1, AFP, AGER, AGT, AGTR1, AHSG, ANGPT2, AOC3, APOA1, APOB, APOE, APOH, ARHGAP45, AVP, BAG4,
BAX, BCL2, BDKRB2, BIRC5, BRAF, C3, C4A, C4B, CAPN1, CAPNS1, CAV1, CAV2, CCL19, CCL2, CCL20, CCL21, CCL22, CCL3L1, CCL5, CCR2, CCR5, CCR7, CD200, CD28, CD3E,
CD4, CD86, CDKN1B, CETP, CFB, CFH, CFI, CHI3L1, CHRM2, COL4A3, CPB2, CRP, CST3, CTLA4, CX3CR1, CXCL10, CXCL11, CXCL8, CXCL9, CXCR4, CYP2C19, CYP2C8, CYP2J2, CYP3A4, CYP3A5,
DDX3Y, EDN1, EIF2S1, EPO, F2RL2, F8, FAS, FCGR2B, FCN2, FGF23, FKBP5, FOLH1, FOXP3, FTL, GATA3, GH1, GHRL, GNB3, GSTA2, GSTM1, GSTT1, GZMB, HAVCR1, HAVCR2, HFE,
HLA-A, HLA-B, HLA-C, HLA-DRB1, HLA-G, HMOX1, HNF1A, ICAM1, ICOS, IFNG, IFNL3, IGF1, IL10, IL15, IL17A, IL18, IL1B, IL1RN, IL2, IL21, IL23R, IL2RA, IL4, IL6, IL6R,
IL7R, IL9, IMPDH1, IMPDH2, ITGB4, ITPA, JAK3, KIR2DL1, KIR3DL1, KIR3DS1, KITLG, KLHL1, KLRK1, KRT1, LCN2, LEP, LILRA6, LPL, MASP2, MBL2, MDK, MET, MGP, MICA, MMP1,
MMP2, MMP26, MMP3, MMP9, MS4A1, MSH2, MTHFR, MTOR, MUC1, NCR1, NCR3, NEWENTRY, NFKB1, NOD1, NOD2, NOS1AP, NOS3, NPPA, NPPB, NR1I2, PA2G4, PAPPA, PARP1, PDCD1, PIBF1,
PLA2G7, PLAUR, PNPLA3, PON1, PPP3R2, PRF1, PRKCB, PTGS2, PTH, PTPN22, PTPRC, PTX3, RBM6, RNLS, RPS6KB1, S100B, SFTPA1, SIGLEC1, SLC19A1, SLCO1B1, SLCO1B3, SOD2, SPARC, TBX21, TCF7L2,
TCN2, TGFB1, THBS1, TIMP1, TLR3, TLR4, TLR9, TNF, TNFRSF11B, TNFRSF1A, TNFRSF25, TNFRSF4, TNFRSF8, TNFSF12, TNFSF13B, TNNT2, TP53, TPMT, UGT1A1, UGT1A6, UGT1A7, UGT1A8, UGT1A9, UGT2B7, UMOD,
VCAM1, VDR, VEGFA, VNN1, WT1, XRCC1, YBX1
